Organism: Mus musculus
Source: Enrichr library ChEA 2022
Set type: target genes near binding peaks of a transcription factor in ChIP experiments
Resource: https://maayanlab.cloud/chea3/

Genes (1588):
Aaas Aatk Abca2 Abcb6 Abcd2 Abhd10 Abl1 Abr Abtb1 Abtb2 Aco1 Acsf3 Acsl6 Actb Actg2 Actl6a Actn1 Actn4 Adam12 Adamts10 Add2 Adh7 Adhfe1 Adi1 Adnp
Ado Adrb1 Agap3 Agrn Agtrap Akap10 Akap13 Akap6 Akt1 Aldh1b1 Aldh3b1 Alk Alkbh5 Alox5ap Alpl Ammecr1l Angpt1 Ank2 Ankk1 Ankmy1 Ankrd11 Ankrd27 Ankrd28 Ankrd50 Ankrd6
Ano7 Anpep Ap1m2 Ap3m2 Apba2 Appl2 Arfgef1 Arg1 Arhgap28 Arhgef10l Arhgef17 Arhgef7 Arid3a Arid3b Arid4a Ark2c Arl15 Arl2 Arl4c Arl5b Arl6ip5 Armc10 Armcx1 Arrb1 Arrdc3
Arsi Art5 Asb13 Asb16 Asb2 Asb4 Ascl1 Asph Asxl2 Ate1 Atg16l2 Atg2a Atoh8 Atp1a3 Atp6v0a1 Atp6v0e2 Atp6v1e2 Atp8a1 Atp8a2 Atp9b Azin1 B3galt4 B3gat3 B3gnt2 B3gnt7
B4galt5 Baalc Bace2 Bach1 Bahcc1 Bard1 Barhl1 Barhl2 Baz2b Bbc3 Bbs2 Bcar1 Bcat1 Bckdk Bcl11a Bcl11b Bcl7a Bcor Bdnf Bfsp2 Bhlha15 Bhlhe22 Bicd2 Bik Birc2
Birc5 Blnk Bmp1 Bmp6 Bmp7 Bnc2 Bola1 Btbd17 Btbd2 Btf3l4 Btg2 Btn1a1 Cables1 Cacna1a Hpca Cacna1g Cacna2d3 Cacnb2 Cacng4 Cacng5 Cadps2 Calca Cald1 Calr Camk1d Camk1g
Camk2a Camk2n1 Camta2 Cand2 Capg Capn10 Capn2 Capn3 Cbfa2t2 Cbln4 Cbx2 Cbx6 Ccdc124 Ccdc40 Ccdc43 Ccdc69 Ccdc8 Ccdc88b Cckbr Ccna2 Ccnd1 Ccno Ccpg1 Cd160 Cd248
Cd6 Cda Cdc25b Cdc27 Cdc42ep1 Cdc42ep4 Cdc42se1 Cdc45 Cdca7l Cdcp2 Cdh26 Cdh6 Cdhr3 Cdk11b Cdk2ap1 Cdk6 Cdkn2c Cdon Cdv3 Cebpa Cecr2 Celf3 Celf5 Celsr2 Cerk
Cerkl Cgnl1 Chd2 Chd3 Chd5 Chgb Chn2 Chpf2 Chrna1 Chrna4 Chrng Chst11 Chst12 Chst2 Cib2 Cirbp Cited1 Cks2 Clasp2 Clcn3 Clcn7 Cldn23 Cldn3 Clec12b Clip1
Cln5 Clns1a Clptm1l Clrn1 Clvs1 Cma1 Cmas Cmpk1 Cmtm8 Cnbp Cnnm2 Cnot12 Cnot8 Cntf Cog1 Col19a1 Col1a1 Col2a1 Col4a1 Col5a2 Commd9 Coq2 Coq7 Coro2b Cotl1
Cox4i1 Cox5b Coxfa4l2 Cpa2 Cpa5 Cpap Cplx3 Cpne2 Cpsf4l Cpvl Cr1l Cradd Crb1 Crb2 Creg1 Creld1 Crkl Crtam Crtc3 Cs Csdc2 Csde1 Csf1 Csf2ra Csnk1e
Cspg5 Csrp3 Ctdsp1 Ctdsp2 Ctf1 Ctsf Cuedc1 Cul4a Cxcl2 Cxcl5 Cxcr4 Cxxc1 Cxxc4 Cyb561d1 Cyb5r1 Cyb5r3 Cyfip1 Cyp11a1 Cyp1b1 Cyp26b1 Cyp27a1 Cyp2u1 D2hgdh Daam1 Dab2
Dach1 Dact3 Dbn1 Dcaf5 Dclre1c Dcn Dctn1 Dctn6 Dcx Ddx31 Ddx6 Def6 Def8 Dennd1b Dgkg Dgkh Dhcr7 Cit Dhrs3 Dlc1 Dleu7 Dlg5 Dlgap2 Dap3 Dlgap4
Dlk1 Dll1 Dll3 Dll4 Dmbx1 Dmrta2 Dnajb2 Dnajb8 Dnajc1 Dnajc28 Dnajc7 Dnlz Doc2a Dock11 Dock4 Dok4 Dok5 Dolpp1 Dot1l Dpf1 Dph3 Dpysl2 Dpysl5 Drc2 Drd2
Drd4 Dsp Dst Dtx4 Dus3l Dusp6 Dusp7 Dusp8 E2f1 E4f1 Ebf2 Ebf4 Ech1 Ect2 Eda Eda2r Edn1 Ednrb Eef1d Eef2 Eef2k Efcab10 Efnb2 Efnb3 Egln3
Ehd2 Eif1 Eif2b4 Eif3a Eif4a1 Eif4e3 Eif4ebp1 Eif4enif1 Eif4g2 Eif5b Elavl3 Elavl4 Elmo2 Elof1 Elovl1 Emb Emid1 Emilin1 Emilin2 Emilin3 Eml4 En2 Enc1 Engase Entpd2
Entpd4 Entpd7 Entpd8 Eomes Nbl1 Epha1 Epha10 Epha8 Ephb1 Ephb2 Ephb3 Epo Erbb4 Ereg Ermn Errfi1 Esd Etv5 Evx1 Evx2 Exoc7 Exosc2 Exosc9 Extl3 Eya2
Ezh1 F11r F3 Fabp5 Fam110a Fam110b Fam131a Fam149a Fam151a Fam168a Fam170b Fam174a Fam181b Fam20c Fancf Fastkd5 Fbln1 Fbp2 Fbxl14 Fbxl16 Fbxl17 Fbxl7 Fbxo16 Fbxo17 Fbxw10
Fem1b Fgd2 Fgd3 Fgf10 Fgf11 Fgf14 Fgf21 Fgfr1 Fgfr3 Fgfrl1 Fhdc1 Fhl2 Fhod3 Fignl1 Fitm2 Fjx1 Fkbp1a Fkbpl Flnc Flot1 Flrt3 Flt1 Flywch2 Fmo2 Fn1
Fndc3b Fndc7 Fosl2 Foxa1 Foxa2 Foxb1 Foxd1 Foxd2 Foxd3 Foxk2 Foxp2 Foxp4 Frmd4a Frmd4b Frmd5 Frmd6 Frmpd3 Fscn1 Fsd1l Fubp1 Fuca1 Fundc1 Fut7 Fxyd3 Rufy3
Fzd5 Fzd7 Fzd8 Fzd9 Gabarapl2 Gad1 Gadd45a Gadd45g Gadd45gip1 Gal Gal3st4 Gale Galnt9 Galr1 Galr2 Galr3 Gap43 Gapdh Gar1 Garnl3 Gas1 Gast Gata5 Gbe1 Gcnt2
Gdap1l1 Rgs16 Gdpd1 Gdpd3 Gdpd5 Gemin4 Gfra2 Gga3 Ghrh Git1 Gja4 Gli2 Gli3 Glis2 Glp2r Glrx Gls Gmip Gnaq Gnb3 Gng2 Gng4 Gpbar1 Gpcpd1 Gpd2
Gpld1 Gpn1 Gpn3 Gpr119 Gpr142 Gpr150 Gpr155 Gpr25 Gpr45 Gpr61 Gpr62 Gprc5c Gprc5d Gpt2 Gpx4 Gria2 Grik2 Grin2b Grm4 Grn Grtp1 Gsdmd Gse1 Gspt1 Gstz1
Gsx2 Gtf2a1 Gzf1 Hadh Has2 Hdac5 Hdgf Hdhd2 Hdlbp Hecw2 Helz Hephl1 Hes1 Hes5 Hes6 Hes7 Hey2 Heyl Hgsnat Hhip Higd1a Hipk2 Hivep1 Hivep2 Hivep3
Hk3 Hmbox1 Hmga2 Hmgb2 Hmgn2 Hnrnpa0 Hnrnpf Hnrnpl Hoxa1 Hoxa2 Hoxa4 Hoxb2 Hoxb3 Hoxb5 Hoxc4 Hpdl Hps4 Hs3st3b1 Hs3st6 Hs6st1 Hs6st2 Hsbp1l1 Hsd17b3 Hsdl2 Hsf1
Hsp90ab1 Hsp90b1 Hspa14 Hspa2 Hspb9 Hspg2 Htr1a Htr1d Htr3b Htra1 Htra2 Hydin Hyi Ibtk Ica1l Id1 Id2 Idh1 Ier2 Iffo1 Ifitm2 Ifrd2 Igdcc3 Igdcc4 Igf1
Igf2bp3 Igfbp1 Igfbp2 Igfbp3 Igfbpl1 Igsf8 Igsf9 Igsf9b Il1r2 Il1rap Ilkap Impact Ina Ing1 Inmt Inpp1 Inpp4a Inpp5e Insm1 Invs Ipo13 Iqgap2 Irf2bp2 Irs1 Isca1
Itgb8 Itpk1 Itpr3 Jag2 Jakmip2 Jam2 Jam3 Jmy Jph3 Jph4 Junb Jund Kank2 Katnal1 Kbtbd11 Kbtbd13 Kbtbd3 Kcmf1 Kcna10 Kcnd1 Kcng4 Kcnh3 Kcnj11 Kcnmb2 Kcnn1
Kcnn2 Kcns2 Kcnt1 Kcnv2 Kcp Kctd1 Kctd13 Kctd2 Kctd4 Kctd6 Kdm2b Rbp2 Kdm6b Kif14 Kif16b Kif1b Kif21a Kif26a Kif5b Kif5c Kirrel2 Kirrel3 Kiss1r Klb Klc1
Klf10 Klf3 Klhdc10 Klhdc7a Klhl26 Mafa Kpna2 Krt8 Krtap11-1 Krtcap2 L3mbtl3 Lag3 Lama1 Lama5 Lamb3 Laptm4a Lax1 Lbx1 Nrl Lcorl Ldb1 Ldha Lect2 Lekr1 Lemd1
Leo1 Letm2 Lfng Lgals1 Lgals12 Lgals2 Lhfpl5 Lhx2 Lhx5 Limch1 Limk1 Lin28a Lingo4 Lipt1 Llgl1 Lmnb1 Lpar6 Lpgat1 Lpo Lrch4 Lrig3 Lrp11 Lrrc47 Lrrc9 Lrrn2
Lrtm1 Lrtm2 Lsr Luzp1 Lysmd3 Lztr1 Lzts2 Mab21l2 Macf1 Mafk Magi1 Malt1 Mamld1 Map1lc3b Map2k1 Map2k6 Map3k9 Map4k4 Map4k5 Mapk3 Ebf3 Marcks Mark3 Mars2 Marveld3
Matk Pcm1 Mbd6 Mbnl2 Mbtps2 Mcf2l Mcm7 Mdga1 Mdm2 Me3 Med25 Med29 Mef2d Megf11 Megf8 Meis1 Meis2 Meis3 Memo1 Meox1 Metrn Mex3d Mfap2 Mfap4 Mfng
Mfsd2a Mgam Mib1 Mical2 Micall1 Mid1 Mink1 Mkrn3 Mks1 Mlh3 Mmd Mmp25 Mn1 Mns1 Mnt Mnx1 Mobp Mog Moxd1 Mphosph9 Mrc2 Mrfap1 Mrgpre Mro Mrpl34
Mrpl37 Mrpl51 Mrps18b Mrps33 Mms19 Ms4a5 Msi1 Msln Mtfmt Mthfd2 Mthfr Mtif3 Mtmr1 Mtus1 Mtx1 Mvp Mxd3 Mxi1 Mybpc3 Mycbpap Mycn Myh14 Myl2 Myl3 Myl7
Myo1b Myo3b Myoc Myt1 Myt1l N4bp2 Naa15 Naa25 Naa35 Naca Nap1l1 Napepld Nat8 Ncam1 Nccrp1 Ncf2 Ncoa2 Ncoa3 Ncoa7 Ncs1 Ndrg1 Ndst4 Nedd4 Nedd9 Nefl
Neil1 Nes Neurl3 Neurod1 Neurod4 Neurog1 Neurog2 Nexn Nfam1 Nfasc Nfe2l1 Nfkbil1 Nfs1 Ngfr Nhlh2 Nhsl1 Nin Nipal3 Nkain3 Nkain4 Nkiras2 Nktr Nkx2-2 Nkx6-2 Nmur2
Nnt Myc Nostrin Notch1 Notum Npas4 Nppc Npr2 Nps Nptx1 Nr1d2 Nr2e1 Nr2f6 Nr6a1 Nrarp Nrbf2 Hrg Nrip1 Nrp2 Nrtn Nsg2 Nsmce4a Nt5c2 Nt5dc2 Ntn1
Ntn4 Ntrk1 Ntsr1 Nuak1 Nuak2 Nudcd1 Nudt14 Nudt3 Numbl Nupr1 Ociad1 Ociad2 Odc1 Oip5 Oit3 Olfm2 Olfml3 Olig2 Onecut1 Onecut2 Onecut3 Id3 Osbpl2 Osgin1 Otx1
P2ry2 P4ha1 Pacsin1 Paics Pak1ip1 Pak4 Pan3 Papln Papolb Pard6g Parp16 Patz1 Pax6 Pax8 Pax9 Pbx4 Pcbd1 Pcbp3 Pcbp4 Pcdhb16 Pcp4l1 Pcsk5 Pcyox1l Pdcd1lg2 Pde8a
Pdia5 Pdk2 Pdlim3 Pdp2 Pdss1 Pdzrn4 Pef1 Peg3 Peli2 Per1 Pex10 Pex5l Pgm1 Pgpep1 Pgpep1l Pgrmc2 Phc2 Phldb2 Phox2b Phyh Phyhip Pias4 Pigk Pign Pigz
Pik3r3 Pink1 Pipox Pitpnc1 Pkd2l2 Pknox2 Pkp4 Pla2g12a Pla2g2d Pla2g6 Plau Plekha7 Plekhb1 Plekhm3 Plin3 Plk3 Plxna2 Plxnb2 Plxnc1 Pm20d1 Pmaip1 Pmpcb Pnma1 Pnn Pnrc1
Polr2e Pomt2 Pou3f2 Pou4f1 Ppdpf Ppfibp1 Ppia Ppl Ppm1d Ppp1r10 Ppp1r13l Ppp1r14a Ppp1r9a Ppp1r9b Ppp2r3a Ppp2r5a Ppp5c Ppt1 Pramel13 Prdm10 Prdm12 Prdm6 Prdm8 Prickle1 Prkar2a
Prkg1 Prmt8 Prox1 Prpf18 Prr5 Prss8 Prtg Psma5 Psmc2 Psmc3 Psmd7 Psmg3 Ptbp1 Ptch1 Ptch2 Ptdss1 Ptgds Ptgr1 Ptk7 Ptn Ptp4a1 Ptp4a3 Ptpn14 Ptprf Ptprg
Ptprs Puf60 Pus3 Pwwp2a Pmp22 Pygb Pygl Qser1 Qsox1 Qtrt1 Rab11fip4 Rab12 Rab17 Rab30 Rab37 Rab44 Rabac1 Racgap1 Rae1 Rag1 Rag2 Rai2 Ralgds Ranbp2 Rapgef4
Raph1 Rasd1 Rassf7 Rbm39 Rbm4b Rbms1 Rbp1 Rbpj Rccd1 Rcor2 Reep3 Reep6 Rell1 Rere Rerg Rev1 Rfx5 Rfx6 Rfx7 Rgmb Rgs14 Rgs5 Rhbdf2 Rhobtb3 Rhot1
Rilpl1 Rimbp3 Rimkla Rassf4 Riok3 Ripk4 Ripply1 Rit1 Rnase12 Rnasek Rnasel Rnf122 Rnf145 Rnf181 Rnf215 Rnf217 Rnf220 Rnf44 Rnh1 Robo3 Rorc Rpl13a Rpl19 Rpl8 Rplp0
Rplp1 Rprd1b Rprm Rps10 Rps11 Rps15 Rps19 Rps19bp1 Rps21 Rps26 Rps28 Rps6kc1 Rps9 Rrad Rrbp1 Rrp7a Rtkn Rtn1 Rtn3 Runx1t1 Ryr3 S100a16 Cabp1 Sacs Sall1
Sall3 Sap30l Sarm1 Sash1 Sat1 Satb1 Sbk1 Scamp4 Scarb2 Scg3 Scn5a Scpppq1 Scrt1 Scube1 Scx Sdf2l1 Sdhb Sdk2 Sec14l1 Sema3b Sema3e Sema4b Sema6b Sema6d Serf2
Serinc1 Serinc5 Serpinb8 Serping1 Serpinh1 Sesn1 Setd5 Sez6 Wbp4 Sf3a3 Sap130 Sfrp2 Sfrp5 Sfxn3 Sgcb Sgip1 Sgpl1 Sgsm1 Sh2b3 Sh2d7 Sh3bgrl Sh3bgrl3 Sh3bp4 Shank3 Shc2
Shisa2 Shisa3 Shisa7 Shroom3 Sin3a Sirt4 Ska1 Skap2 Skil Slain1 Slc12a8 Slc17a5 Slc18a2 Slc18a3 Slc1a1 Slc22a15 Slc25a10 Slc25a20 Slc26a3 Slc26a6 Slc27a3 Slc29a1 Slc2a5 Slc31a2 Slc37a1
Slc37a3 Slc38a10 Slc38a2 Slc39a11 Slc39a6 Slc44a3 Slc45a3 Slc46a3 Slc48a1 Slc4a2 Slc61a1 Slc67a2 Slc75a1 Slc7a5 Slc9a5 Slc9a8 Slco4a1 Slit3 Slmap Smad5 Smad9 Smarca2 Smarca4 Smarcb1 Smarcd2
Smndc1 Smug1 Snca Sncb Snx15 Snx18 Snx19 Snx6 Soat2 Sobp Socs3 Sorcs2 Sost Sox1 Sox14 Sox2 Sox21 Sox3 Sox9 Sp8 Spag5 Spag9 Sparc Sparcl1 Spata16
Spata6 Spen Spg7 Spink2 Spock2 Spon1 Spp2 Spry4 Spsb2 Sqstm1 Srebf2 Srgap1 Srgap3 Srrm4 Ss18 Ssbp4 Sst Sstr1 St6galnac5 St7 St8sia2 St8sia5 Stab2 Stard7 Stat2
Stat3 Stip1 Stk11 Stk25 Stk39 Stk40 Stmn3 Stmn4 Strn3 Stx19 Stxbp1 Suclg2 Surf1 Surf6 Susd2 Synpo Sys1 Syt13 Syt17 Syt4 Syt5 Syt8 Syvn1 Tab1 Tacc1
Tacc2 Taf13 Taf6l Taf9b Tagln3 Taldo1 Tank Taok2 Tars2 Tatdn2 Tbc1d8 Tbrg1 Tbx2 Tbx4 Tbx6 Tcerg1 Tcf20 Tcf7l2 Tcp11l1 Tcp11 Tdp1 Tead1 Tecta Tfam Tfb1m
Tfpi Tgfbrap1 Tgif1 Tgif2 Tgoln2 Th Thap1 Thbs1 Thg1l Thra Thsd4 Thumpd2 Thumpd3 Timeless Timm50 Timp3 Tinagl1 Tiparp Tk1 Tle1 Tle2 Tle3 Tle4 Tlr4 Tlx1
Tm2d3 Tmbim1 Tmc5 Tmc8 Tmco6 Tmeff1 Tmem107 Tmem114 Tmem121 Tmem132d Tmem132e Tmem140 Tmem168 Tmem177 Tmem203 Tmem218 Tmem220 Tmem33 Tmem38b Tmem40 Tmem59 Tmem70 Tmem82 Tmie Tnfaip8
Tnfrsf18 Tnfrsf1a Tnfrsf9 Tnfsf4 Tnnt1 Tnrc18 Tob1 Tpcn1 Tpcn2 Tpd52l2 Tpm2 Tpm3 Tppp3 Tpst2 Traf1 Traf4 Trak1 Trak2 Trappc3 Trdmt1 Trib1 Trim17 Trim27 Trim28 Trim35
Trim58 Trim62 Trim65 Trim67 Trim8 Trpm3 Trpm8 Tsc1 Tshz3 Tsku Tslp Tspan5 Ttc34 Ttc5 Ttll5 Ttll7 Tub Tubb1 Tubb2a Tubb2b Tubb3 Tubb6 Tulp3 Txnip U2af1
Uba6 Ubap2 Ubb Ube2e1 Ube2g1 Ube2g2 Ubl5 Ubn2 Ubxn10 Uchl1 Uevld Uggt1 Uhrf1 Unc5a Uncx Urm1 Urod Usf1 Ush2a Usp12 Usp21 Usp37 Usp38 Usp46 Utp23
Vapa Vapb Vasn Vcpip1 Vgll3 Vim Vit Vpreb3 Vps41 Vps54 Vwa1 Vwa5a Wars2 Wasf2 Wbp2nl Wdfy4 Wdr37 Wdr62 Wdr7 Wfikkn1 Wfs1 Whrn Wnk1 Wnt1 Wnt10a
Wnt5a Wwc1 Wwc2 Xkr4 Xkr7 Xpo6 Xpr1 Ybx1 Ybx2 Ypel5 Ythdf3 Zar1 Zbtb1 Zbtb16 Zbtb2 Zbtb34 Zbtb45 Zc3h7a Zc3hav1l Zcchc10 Zcchc3 Zcchc8 Zdhhc1 Zdhhc23 Zfhx2
Zfhx3 Zfhx4 Zfp2 Zfp62 Zfp91 Zfpm1 Zkscan2 Zkscan3 Zkscan5 Zmynd11 Znrf4 Zswim5

Set: OLIG2 26023283 ChIP-Seq AINV15 Mouse
Study: PMID:26023283
